Set: TG(18:1(9Z)/18:3(6Z,9Z,12Z)/18:3(6Z,9Z,12Z))
Species: Homo sapiens
Database: Harmonizome dataset HMDB Metabolites of Enzymes
Link: http://www.hmdb.ca/metabolites/HMDB50027
Set type: metabolite
Association: protein-metabolite associations by manual literature curation
Measurement: association by literature curation

Genes (34):
- APOA1 (apolipoprotein A1)
- APOA4 (apolipoprotein A4)
- APOA5 (apolipoprotein A5)
- APOB (apolipoprotein B)
- APOC3 (apolipoprotein C3)
- APOE (apolipoprotein E)
- CD36 (CD36 molecule (CD36 blood group))
- CEL (carboxyl ester lipase)
- CES1 (carboxylesterase 1)
- CETP (cholesteryl ester transfer protein)
- CPT1A (carnitine palmitoyltransferase 1A)
- CPT1B (carnitine palmitoyltransferase 1B)
- CPT2 (carnitine palmitoyltransferase 2)
- DGAT1 (diacylglycerol O-acyltransferase 1)
- DGAT2 (diacylglycerol O-acyltransferase 2)
- LIPA (lipase A, lysosomal acid type)
- LIPC (lipase C, hepatic type)
- LIPE (lipase E, hormone sensitive type)
- LIPF (lipase F, gastric type)
- LIPG (lipase G, endothelial type)
- LPL (lipoprotein lipase)
- MGLL (monoglyceride lipase)
- MOGAT1 (monoacylglycerol O-acyltransferase 1)
- MOGAT2 (monoacylglycerol O-acyltransferase 2)
- MOGAT3 (monoacylglycerol O-acyltransferase 3)
- MTTP (microsomal triglyceride transfer protein)
- P4HB (prolyl 4-hydroxylase subunit beta)
- PLB1 (phospholipase B1)
- PNLIP (pancreatic lipase)
- PNLIPRP1 (pancreatic lipase related protein 1)
- PNLIPRP2 (pancreatic lipase related protein 2 (gene/pseudogene))
- PNPLA3 (patatin like domain 3, 1-acylglycerol-3-phosphate O-acyltransferase)
- PNPLA4 (patatin like domain 4, phospholipase and triacylglycerol lipase)
- SLC27A1 (solute carrier family 27 member 1)
